Organism: Drosophila melanogaster
Source: FlyEnrichr library GO Biological Process GeneRIF
Set type: genes linked to the term through PubMed papers that mention both

Genes (10):
- Clamp (Chromatin-linked adaptor for MSL proteins)
- vig (vasa intronic gene)
- nej (nejire)
- Chro (Chromator)
- Jarid2 (Jumonji, AT rich interactive domain 2)
- trr (trithorax-related)
- fkh (fork head)
- vig2 (vig2)
- shep (alan shepard)
- CTCF (CTCF)

Set: regulation of chromosome organization (GO:0033044)
